Gene set: postsynaptic density
Species: Homo sapiens
Database: Harmonizome dataset GO Cellular Component Annotations 2023
Description: The postsynaptic density is a region that lies adjacent to the cytoplasmic face of the postsynaptic membrane at excitatory synapse. It forms a disc that consists of a range of proteins with different functions, some of which contact the cytoplasmic domains of ion channels in the postsynaptic membrane. The proteins making up the disc include receptors, and structural proteins linked to the actin cytoskeleton. They also include signalling machinery, such as protein kinases and phosphatases. The postsynaptic density may be part of a neuron or a muscle cell or a glial cell. (Gene Ontology, GO_0014069)
Link: http://amigo.geneontology.org/amigo/term/GO:0014069
Set type: cellular component
Association: gene-cellular component associations from curated gene annotations
Measurement: association by literature curation

Genes (152):
CHRNA3, RPLP0, ABI3, CRIPT, CACNG7, DLG5, GRIA4, RPL7, FYN, SLC8A2, NTRK2, DNAJC6, GRIA3, AKAP5, TSC2, RPL12, NETO1, CNIH4, GRIN2D, GRID2, RPL8, PDLIM5, RPL14, GRIN3B, DLG3,
DNM3, SRGAP3, SHANK2, GRM5, PPP1R9B, GRID1, GRIK3, KCND1, ADCY8, NOS1, MAGI2, CACNG2, NSF, S100G, LZTS3, RPS19, PTPRS, SLC8A3, RTN1, FABP5, INPP4A, RPS14, HOMER2, GRIK5, NSMF,
GRIN2A, SLC8A1, SHISA8, CDK5, GPHN, PTK2B, GRIK1, CACNA1C, GRIA2, GRIK2, STRN, ADGRB1, SIGMAR1, DAGLA, PPP1R9A, DTNB, DISC1, RPS18, RHEBP1, ZDHHC2, CACNG8, PLPPR4, SHISA7, CACNG3, HOMER3,
GAP43, SH2D5, LRP4, RGS14, ATP2B2, FXR2, GRIN2B, IQSEC3, USP8, RPS3, DLG4, PICK1, ADD3, SHANK3, ARHGAP32, SYT11, P2RY1, ARHGEF9, RNF112, SIPA1L1, MTMR2, NEURL1, RPS25, TMEM108, CDH2,
DLG2, CACNG5, NLGN1, HIP1R, CACNG4, INSYN2B, KALRN, PRNP, SHISA6, HOMER1, RTN4, KCND2, FXR1, RPS27, MAPK8IP2, ARHGAP44, ADGRL1, GRM1, RPL38, SAMD14, SRCIN1, LRRC7, NETO2, GRIN1, FMR1,
RPS13, INSYN1, SHANK1, GRIA1, SCRIB, CPEB4, RPL30, SHISA9, DLG1, SYNDIG1, GRIK4, GPER1, GRIN2C, ADGRA1, KCND3, CTNND2, CDK5R1, USP50, RTN3, ADD2, SPOCK1, SEMA4C, FOXM1, GRIN3A, DTNBP1,
INSYN2A, ADD1
